Organism: Homo sapiens
Source: MSigDB 2026.2.Hs, Human Phenotype Ontology

Members (80):
- GNRHR (gonadotropin releasing hormone receptor)
- PDGFRB (platelet derived growth factor receptor beta)
- NF2 (NF2, moesin-ezrin-radixin like (MERLIN) tumor suppressor)
- FEZF1 (FEZ family zinc finger 1)
- TRAF7 (TNF receptor associated factor 7)
- ATXN8OS (ATXN8 opposite strand lncRNA)
- GPR101 (G protein-coupled receptor 101)
- RRP12 (ribosomal RNA processing 12 homolog)
- IL17RD (interleukin 17 receptor D)
- XPR1 (xenotropic and polytropic retrovirus receptor 1)
- HEXB (hexosaminidase subunit beta)
- CHD7 (chromodomain helicase DNA binding protein 7)
- HESX1 (HESX homeobox 1)
- SLC40A1 (solute carrier family 40 member 1)
- PROKR2 (prokineticin receptor 2)
- HFE (homeostatic iron regulator)
- KISS1 (KiSS-1 metastasis suppressor)
- CD4 (CD4 molecule)
- SEMA3A (semaphorin 3A)
- CMPK2 (cytidine/uridine monophosphate kinase 2)
- LMNB1 (lamin B1)
- AKT1 (AKT serine/threonine kinase 1)
- NHLH2 (nescient helix-loop-helix 2)
- JAM2 (junctional adhesion molecule 2)
- GUCY1A1 (guanylate cyclase 1 soluble subunit alpha 1)
- FMR1 (fragile X messenger ribonucleoprotein 1)
- SPRY4 (sprouty RTK signaling antagonist 4)
- TACR3 (tachykinin receptor 3)
- NAA60 (N-alpha-acetyltransferase 60, NatF catalytic subunit)
- TAC3 (tachykinin precursor 3)
- TFR2 (transferrin receptor 2)
- EMX2 (empty spiracles homeobox 2)
- CACNA1G (calcium voltage-gated channel subunit alpha1 G)
- FGF8 (fibroblast growth factor 8)
- PIK3CA (phosphatidylinositol-4,5-bisphosphate 3-kinase catalytic subunit alpha)
- HS6ST1 (heparan sulfate 6-O-sulfotransferase 1)
- SLC20A2 (solute carrier family 20 member 2)
- PIGA (phosphatidylinositol glycan anchor biosynthesis class A)
- MYORG (myogenesis regulating glycosidase)
- HAMP (hepcidin antimicrobial peptide)
- SACS (sacsin molecular chaperone)
- CDH23 (cadherin related 23)
- BMP2 (bone morphogenetic protein 2)
- NR0B1 (nuclear receptor subfamily 0 group B member 1)
- GALC (galactosylceramidase)
- IRF4 (interferon regulatory factor 4)
- COQ2 (coenzyme Q2, polyprenyltransferase)
- BAP1 (BRCA1 associated deubiquitinase 1)
- HJV (hemojuvelin BMP co-receptor)
- SUFU (SUFU negative regulator of hedgehog signaling)
- SMO (smoothened, frizzled class receptor)
- DCC (DCC netrin 1 receptor)
- ATXN8 (ataxin 8)
- PDGFB (platelet derived growth factor subunit B)
- MEN1 (menin 1)
- CDKN1B (cyclin dependent kinase inhibitor 1B)
- FGFR1 (fibroblast growth factor receptor 1)
- FLRT3 (fibronectin leucine rich transmembrane protein 3)
- SMARCE1 (SWI/SNF related BAF chromatin remodeling complex subunit E1)
- TTR (transthyretin)
- TERT (telomerase reverse transcriptase)
- BMP6 (bone morphogenetic protein 6)
- SMARCB1 (SWI/SNF related BAF chromatin remodeling complex subunit B1)
- SOX10 (SRY-box transcription factor 10)
- ANOS1 (anosmin 1)
- WDR11 (WD repeat domain 11)
- NSMF (NMDA receptor synaptonuclear signaling and neuronal migration factor)
- FGF17 (fibroblast growth factor 17)
- HBB (hemoglobin subunit beta)
- NDNF (neuron derived neurotrophic factor)
- GNRH1 (gonadotropin releasing hormone 1)
- ABCD1 (ATP binding cassette subfamily D member 1)
- AIP (AHR interacting HSP90 co-chaperone)
- CCDC141 (coiled-coil domain containing 141)
- CDKN2B (cyclin dependent kinase inhibitor 2B)
- PROK2 (prokineticin 2)
- AR (androgen receptor)
- NDP (norrin cystine knot growth factor NDP)
- KISS1R (KISS1 receptor)
- DUSP6 (dual specificity phosphatase 6)

Gene set: HP_ERECTILE_DYSFUNCTION
Erectile dysfunction. A multidimensional but common male sexual dysfunction that involves an alteration in any of the components of the erectile response, including organic, relational and psychological. [PMID:27188339]
Exact source: HP:0100639
